Organism: Homo sapiens
Source: miEAA, miRPathDB GO Biological process mature

microRNAs (2):
- hsa-miR-3609
- hsa-miR-548ah-5p

microRNA set: ceramide phosphoethanolamine biosynthetic process
